Organism: Homo sapiens
Source: Harmonizome dataset DISEASES Text-mining Gene-Disease Association Evidence Scores
Set type: disease
Association: gene-disease associations from automated text-mining of biomedical literature
Measurement: association by text-mining

Genes (9):
EMG1 RRP8 RPS18P12 RPS18 RNMT RPS19 MRM2 NDUFAB1 VWF

Gene list: bowen-conradi syndrome
OMIM mapping confirmed by DO. [SN]. (Human Disease Ontology, DOID_0050684)
